# ZNF391 human tf ARCHS4 coexpression

Organism: Homo sapiens
Source: Enrichr library ARCHS4 TFs Coexp
Set type: genes whose expression correlates most with the named gene across public RNA-seq samples
Resource: http://amp.pharm.mssm.edu/archs4

Genes (299):
RBM7 ZNF181 ZKSCAN8 HNRNPA3P13 ATP5PDP2 ZFR2 RP11-1070A24.1 AF224669.3 MACIR RFX3 TPI1P2 FAM241B ZNF355P HLTF GBA1LP ZNF334 EEF1B2P8 HSPE1P27 PAPSS1 RPL5 RP11-697N18.1 WSB1 TTC33 RP11-419N10.5 MS4A18
ZNF254 RP11-454L9.2 IPO11 ZC3H14 FAM86B3P FAIM XPO5 ZNF99 SALL2 SCMH1 WDR17 SUMO2 YEATS4 RPS15AP6 AGO3 AC074338.4 CYCSP24 ATAD1 HNRNPH2 OR8B7P RNF138 RPL35P6 MSH2 BMS1P1 MSMO1
PSMG3 TTC3 RP4-614C10.1 TBCK ARMH4 ZKSCAN1 ABCD3 IDH1 SNX5 FEZF1 BTF3L4 DENR TP53AIP1 CLRN1 DDX50 SPHAR IZUMO1 FBXL20 RAD17 ATAD5 SRP14 LMLN RP11-864J10.2 SAMD13 RBIS
NAE1 RP11-673D15.7 CHEK1 KICS2 TMEM25 TAF7 MORF4L1 RGS20 SRSF12 RP11-98D18.7 SLC39A10 TAF1A GOLGA6L9 CERS5 ZRANB2 ZNF613 TCEAL7 RP11-79D8.2 TIA1 VRK3 TSPAN6 BOC WDHD1 CCNJ TTC14
ATP5F1CP1 ZNF586 ZIC3 ZNF449 PUM1 ZNF577 CBX3P4 MAGEC3 CFAP221 STXBP4 KRABD4 CETN3 FZD3 PIK3C2A IQUB FAM161A SINHCAF PTBP2 UBE2E3 RPS3AP3 TET1 NACAP7 HELLS PLA2G10 CTC-498M16.3
DEFB109D RPS24P7 MDK NELL2 PSPHP1 HNRNPA1 FDFT1 STRBP CNN3 ICE2 ZNF677 SUV39H2 CCDC171 SLCO1B7 IFT81 RP5-1163L11.2 PAIP2 FBXO39 CBX5 AC073072.1 HMGCS1 PWWP2A MORF4L2 TRIT1 SRP9
MFAP2 BNIP3 KLHL23 WDR54 GSX1 ZNF221 ARMCX4 CXADR SDHAF3 MRPL42 RPS4XP11 NUCB2 GDAP1 ACADM NBEA SMARCAD1 RPL12P41 HACD3 ZNF714 ZNF559-ZNF177 PRTN3 ASCL1 GET1 RINT1 RPS26P43
RP11-1378G18.1 KDM6A CCDC138 RO60 AC005154.8 RHOT1 LRRC1 HDHD2 AC144568.4 ELAVL1 TAS2R13 HPF1 ZNF559 IL17RD SBNO1 ZNF585A AC004076.7 RP11-453N18.1 ZNF678 XXBAC-B444P24.10 CTA-253N17.1 KDM5B ZDHHC15 HMGCLL1 DNAJC19
REST DPY19L3 KIT LRGUK CBR3 DENND6A AC254944.1 RAB40C TCEANC MIS12 ZC2HC1A BEND5 RP13-228J13.6 HSF2 CYP51A1 ZNF738 AK4 COX11 ZNF273 PSPH NIPSNAP1 LRRC74BNL FAM217B RP11-512F24.1 RP11-460N20.7
PPIP5K2 RPS3A PAICS SUGT1P3 PLEKHA5 VPS35L ZNF675 FUNDC1 KATNBL1 RCN2 RP11-7G12.1 LYSMD1 CYP4F35P HDAC2 PDPN RP11-17M15.2 ZNF480 LDHB SKP1 NAA25 CLGN CNTNAP2 RPS2P4 KRT42P GTF2H2
GULP1 DIAPH2 ZNF43 THAP9 RANBP17 CTD-2554C21.2 AQP11 CREBZF DEPDC4 IQCF3 VN1R83P ALDH7A1 ZNF44 DENND1A RP11-462B18.1 ZNF770 DMRT3 PCDHB2 WNK3 ESCO1 HNRNPC SEC22A HMGN3 SMARCE1 RP11-144O23.8
MSL3B AC129778.2 RP11-175G14.2 ASNS ZNF790 RPL5P1 MARS2 ACTR6 WASF1 TMSB15A PARP2 MRPL9 RCHY1 RP11-215A19.2 RPL11P5 BAZ2B RAN FAHD2B RPL7P35 CCNG1 ATXN10 YWHAQ LMO3 HCRT
